# ciliary tip

Organism: Macaca mulatta
Source: Gene Ontology annotations
Aspect: cellular component
Evidence codes: IBA biological aspect of ancestor; IEA electronic annotation

Part of the cilium where the axoneme ends. The ciliary tip has been implicated in ciliary assembly and disassembly, as well as signal transduction.

Genes annotated directly (5):
- ARMC9 (armadillo repeat containing 9): is active in, IBA
- IFTAP (intraflagellar transport associated protein): is active in, IEA
- ODAD3 (outer dynein arm docking complex subunit 3): is active in, IBA
- STK36 (serine/threonine kinase 36): is active in, IEA | located in, IEA
- ULK4 (unc-51 like kinase 4): is active in, IEA | located in, IEA

Genes annotated directly: located in, IEA (28):
GRIN2B, PSMA6, LCA5, TUBB3, IFT38, BBS9, GLI3, TUBB2B, RPGRIP1, TUBB, CDKL5, GLI1, CILK1, DYNLL1, KIF7, TUBB4A, IFT54, DYNLL2, IFT88, SLAIN2, DYNLRB2, GLI2, DYNLRB1, CFAP221, LOC696443,
TUBB1, IFT52, NPHP3

Identifier: GO:0097542
Synonyms: cilial tip; cilium tip; flagellar tip; flagellum tip
Parent terms: is a cellular anatomical structure; part of cilium
